Organism: Caenorhabditis elegans
Source: WormBase anatomy annotations

Genes expressed here (1):
- lin-12 (lin-12/Notch intracellular domain): WBPaper00041419

Structure: Ea nucleus
nucleus of pedigree Ea
Identifier: WBbt:0001976
Parent terms: is a nucleus; is a Nucleus; part of Ea
